# NONHSAG032586

Organism: Homo sapiens
Source: miEAA, NPInter mature

microRNAs (5):
hsa-miR-323a-3p, hsa-miR-485-3p, hsa-miR-539-3p, hsa-miR-494-3p, hsa-miR-493-5p
